# X-linked chondrodysplasia punctata 1

Organism: Caenorhabditis elegans
Source: Alliance of Genome Resources disease annotations
Evidence codes: IEA electronic annotation

A chondrodysplasia punctata that is characterized by maxillary hypoplasia, stippled chondrodystrophy, flat nasal tip and short columella, and that has material basis in a mutation in the ARSE gene on chromosome Xp22.

Associated genes (4):
- hsd-1 (3beta-hydroxysteroid dehydrogenase/Delta(5)-Delta(4) isomerase 1): implicated via orthology, IEA based on Nsdhl (Mmu)
- sul-2 (Sulfatase N-terminal domain-containing protein): implicated via orthology, IEA based on ARSL (Hsa)
- Y38H6C.16 (EXPERA domain-containing protein): implicated via orthology, IEA based on Ebp (Mmu)
- ZK84.2 (EXPERA domain-containing protein): implicated via orthology, IEA based on Ebp (Mmu)

Identifier: DOID:0060292
Synonyms: ARSE-RELATED DISORDERS; ARSL-RELATED DISORDER; arylsulfatase E deficiency; Brachytelephalangic Chondrodysplasia Punctata; CDPX1; chondrodystrophia calcificans congenita
Parent terms: is a X-linked recessive disease; is a chondrodysplasia punctata
